# LINC01049

Organism: Homo sapiens
Source: Enrichr library lncHUB lncRNA Co-Expression
Set type: genes whose expression correlates most with the named gene across public RNA-seq samples
Resource: https://amp.pharm.mssm.edu/lnchub/

Genes (100):
TDRD15, CSAG2, ANKK1, RBMY1F, SLC9C1, HBE1, PSG7, FSIP2, CENPX, MAGEA3, SPINT1, SSH3, OR51B2, KLHL17, HGS, BORA, SIRT7, RFNG, ATF7IP2, CCDC137, STPG4, ACSM6, CSAG1, CEP131, SHOX,
OR52J3, SRSF9, GAGE1, GAGE2E, ANKRD62, PLB1, DUS1L, CD200R1L, MOGS, NECTIN4, TEPSIN, TOP3B, TAS2R50, TRIM24, PKD1L1, PIWIL3, RBMY1A1, FAM47A, PYCR1, DDOST, NPLOC4, CARD11, TPTE, MAGEA2, FAAP100,
RBMY1J, COX7B2, GAGE13, GAGE12C, DGKH, MAGEB1, GAGE12D, TMEM191B, CBX8, MAGEA2B, F11R, OR13H1, GAGE12G, UPK2, WFDC13, DDIAS, CSAG3, ATP6V1E2, CXCL5, PCP4L1, NECTIN1, GAA, PPIL2, ZNF202, GAGE12J,
MAGEA12, RBMY1B, TMEM168, OR51B4, GTSF1, GAGE12F, TBX2, P4HB, TMEM191C, DHRS2, SUGT1, B4GALT3, HIC2, GJE1, HYOU1, INTS6, GCN1, EVX1, KNL1, MAGEA6, GAGE2A, DDX53, GAGE12E, MEGF6, CXCL8
